# alpha-beta T cell activation

Organism: Canis lupus familiaris
Source: Gene Ontology annotations
Aspect: biological process
Evidence codes: IEA electronic annotation

The change in morphology and behavior of an alpha-beta T cell resulting from exposure to a mitogen, cytokine, chemokine, cellular ligand, or an antigen for which it is specific.

Genes annotated directly (1):
- INS (insulin): involved in, IEA

Further genes annotated to more specific terms (37):
A0A8I3Q4C9, ANXA1, AP3B1, ASCL2, ATF2, BAG6, BATF, CDH26, CLEC2B, CTSV, ENTPD7, EOMES, GATA3, GPR183, HMGB1, ICOS, IL12B, IL21, IL6, ITK, KMT2A, LCK, LY9, MEN1, MTOR,
NCR3, NFKBIZ, PDP2, RSAD2, SEMA4A, STAT4, STOML2, TBX21, TMEM98, TNFSF8, TOX, ZBTB7B

Identifier: GO:0046631
Synonyms: alpha-beta T lymphocyte activation; alpha-beta T-cell activation; alpha-beta T-lymphocyte activation
Parent terms: is a T cell activation
Child terms with annotated genes: alpha-beta T cell activation involved in immune response (16); CD4-positive, alpha-beta T cell activation (27); CD8-positive, alpha-beta T cell activation (3); alpha-beta T cell differentiation (30); NK T cell activation (4)
